Gene list: Driver genes in SCLC
Species: Homo sapiens
Database: IntOGen compendium of mutational cancer drivers
Parent terms: is a Cancer driver genes, all tumour types

Drivers (27):
- ALK (ALK receptor tyrosine kinase): activating, (5% of 107 samples, CBIOP_WXS_SCLC_UCOLOGNE_2015)
- ARAF (A-Raf proto-oncogene, serine/threonine kinase): activating, (4% of 107 samples, CBIOP_WXS_SCLC_UCOLOGNE_2015)
- ARHGEF10 (Rho guanine nucleotide exchange factor 10): loss of function, (7% of 107 samples, CBIOP_WXS_SCLC_UCOLOGNE_2015)
- ARID1A (AT-rich interaction domain 1A): loss of function, (8% of 52 samples, HARTWIG_WGS_SCLC_2023)
- ARNT (aryl hydrocarbon receptor nuclear translocator): loss of function, (2% of 107 samples, CBIOP_WXS_SCLC_UCOLOGNE_2015)
- BAZ1A (bromodomain adjacent to zinc finger domain 1A): loss of function, (8% of 52 samples, HARTWIG_WGS_SCLC_2023)
- CREBBP (CREB binding lysine acetyltransferase): loss of function, (7% of 107 samples, CBIOP_WXS_SCLC_UCOLOGNE_2015); (13% of 52 samples, HARTWIG_WGS_SCLC_2023) | ambiguous mode, (7% of 29 samples, CBIOP_WXS_SCLC_CLCGP)
- EP300 (EP300 lysine acetyltransferase): activating, (7% of 107 samples, CBIOP_WXS_SCLC_UCOLOGNE_2015)
- FAT1 (FAT atypical cadherin 1): loss of function, (13% of 107 samples, CBIOP_WXS_SCLC_UCOLOGNE_2015); (13% of 52 samples, HARTWIG_WGS_SCLC_2023)
- FAT4 (FAT atypical cadherin 4): loss of function, (21% of 29 samples, CBIOP_WXS_SCLC_CLCGP); (10% of 52 samples, HARTWIG_WGS_SCLC_2023)
- HGF (hepatocyte growth factor): activating, (10% of 29 samples, CBIOP_WXS_SCLC_CLCGP)
- KDM6A (lysine demethylase 6A): loss of function, (10% of 52 samples, HARTWIG_WGS_SCLC_2023)
- KMT2C (lysine methyltransferase 2C): loss of function, (9% of 107 samples, CBIOP_WXS_SCLC_UCOLOGNE_2015)
- KMT2D (lysine methyltransferase 2D): loss of function, (20% of 107 samples, CBIOP_WXS_SCLC_UCOLOGNE_2015); (17% of 52 samples, HARTWIG_WGS_SCLC_2023)
- LIFR (LIF receptor subunit alpha): activating, (14% of 29 samples, CBIOP_WXS_SCLC_CLCGP)
- LRP1B (LDL receptor related protein 1B): loss of function, (47% of 107 samples, CBIOP_WXS_SCLC_UCOLOGNE_2015); (37% of 52 samples, HARTWIG_WGS_SCLC_2023)
- NBEA (neurobeachin): activating, (7% of 107 samples, CBIOP_WXS_SCLC_UCOLOGNE_2015)
- NCOR1 (nuclear receptor corepressor 1): loss of function, (4% of 52 samples, HARTWIG_WGS_SCLC_2023)
- NOTCH1 (notch receptor 1): loss of function, (13% of 107 samples, CBIOP_WXS_SCLC_UCOLOGNE_2015)
- NOTCH2 (notch receptor 2): loss of function, (10% of 52 samples, HARTWIG_WGS_SCLC_2023)
- PPP2R1A (protein phosphatase 2 scaffold subunit Aalpha): loss of function, (4% of 52 samples, HARTWIG_WGS_SCLC_2023)
- PTEN (phosphatase and tensin homolog): loss of function, (4% of 52 samples, HARTWIG_WGS_SCLC_2023)
- RB1 (RB transcriptional corepressor 1): loss of function, (46% of 107 samples, CBIOP_WXS_SCLC_UCOLOGNE_2015); (41% of 29 samples, CBIOP_WXS_SCLC_CLCGP); 1 more
- RUNX1T1 (RUNX1 partner transcriptional co-repressor 1): activating, (6% of 107 samples, CBIOP_WXS_SCLC_UCOLOGNE_2015) | loss of function, (14% of 29 samples, CBIOP_WXS_SCLC_CLCGP)
- TP53 (tumor protein p53): loss of function, (77% of 107 samples, CBIOP_WXS_SCLC_UCOLOGNE_2015); (66% of 29 samples, CBIOP_WXS_SCLC_CLCGP); 1 more
- TSC2 (TSC complex subunit 2): activating, (2% of 107 samples, CBIOP_WXS_SCLC_UCOLOGNE_2015)
- ZEB1 (zinc finger E-box binding homeobox 1): activating, (9% of 107 samples, CBIOP_WXS_SCLC_UCOLOGNE_2015)
